PF382
Homo sapiens, Harmonizome dataset DepMap CRISPR Gene Dependency

T-Lymphoblastic Leukemia/Lymphoma cell line (Cancer Dependency Map)

Link: https://depmap.org/portal/cell_line/ACH-000937
Set type: cell line
Association: gene-cell line associations by sensitivity of cell line to gene knockdown
Measurement: relative cell proliferation

Genes (406):
KCNK5, RAMP3, NOTCH1, FAM167A, UCN2, ZAP70, PSEN1, PCSK7, BCL11B, SCML4, CD164L2, DTX1, SPDYE4, NCSTN, FAM161B, HMGCL, TICAM2, FEM1A, CLDN4, CBLN3, ABCC3, ATP6V0A2, CPQ, TMEM161B, RADIL,
OGFOD3, H2AC1, COL18A1, NXNL1, SNX29, SPRYD3, RFFL, QPRT, PSENEN, RHOH, ITPRIPL2, GCLC, DCTD, MYT1L, SUCLG1, ALAD, C5orf52, TBC1D16, CYB561A3, VPS35L, ICOSLG, RUNX1, PIK3CD, RARRES2, PPP1R13L,
CSK, SPATA12, CCDC106, MSI2, GPR6, ITIH1, NUDT2, C1QTNF1, MAML1, C1orf198, GATA3, CHD5, LATS2, DDX39A, ADGRB2, RBPJ, BPIFA2, MAPK6, ATF6, HTR1A, TUBB4A, SERPINA5, PLA2G4B, ETS1, KIAA1755,
HMBS, AP2A1, TICAM1, COMMD3, TCF3, LMO2, ARVCF, SLC25A19, KCNH4, ALAS1, RAD50, PFKM, TCF7, SMARCC1, PTP4A3, AKT1S1, SUCLA2, KRTAP10-11, PRR35, RBP3, DMBX1, PRR22, PPY, PSD2, VSTM2B,
WASHC5, GALE, WDR81, NRAS, WASHC3, SLC51B, AKT1, IMPDH1, PCK2, CCDC93, G6PD, ZNF514, MRGPRE, SMR3A, PER2, SYNPO, NANS, GIMAP1, EPN1, LIPT1, RNASEH2B, DCDC2, GJA4, BPIFB1, RTBDN,
VENTX, COL8A2, TREM2, FBXO10, PRSS50, KCTD5, OR2T8, HCK, SPATC1, SLC28A1, DCPS, LYZL4, PPCDC, ELF1, PLCB2, WSB1, DPEP3, GPR20, KCTD9, PRB2, SLC2A10, RPS6KB2, OTOP3, GCGR, KGD4,
CNKSR1, IFITM2, CBL, EVA1C, CYP1A2, MBNL1, RNFT2, EFS, USP21, MYB, GALP, NOS1AP, HS3ST6, PTCRA, RIPK3, B3GNT4, CIMIP7, ARID3C, OR1J1, MAPKAPK5, SPOP, SALL3, OTP, GBX1, ARHGAP22,
GGTLC1, ADRA2B, TTC7A, IGDCC4, COL16A1, GJD3, TWIST2, TNNT2, CAMKV, ZNF683, SLC22A12, DLK1, FAM220A, ZNF668, CEP68, HCN2, SOCS5, AMBRA1, WASHC4, COMMD10, CYP4B1, WDR59, ACMSD, ITCH, PSME1,
SDSL, HOXD12, TRIM28, GFM2, KRTAP19-3, SLC20A1, AK2, PET100, ADISSP, ACKR5, LCN10, TTC36, RNASEH2A, KCNJ4, GRIK4, MGAT1, DNAJC19, TEX29, PRR30, OVOL1, PPCS, HHLA2, AOC1, CADM3, DPH5,
NT5C1A, CCNB1IP1, NHLH2, MEX3C, GUCA2A, MRPL52, LDB1, GDF15, CBFB, ATP2C1, CEND1, ZPBP, CCND3, ATP2B2, AHDC1, CCDC180, MPP3, EPHA10, DPH6, SLC16A1, KRT35, OR10C1, FGF21, CTBP1, ALS2CL,
HSPB8, POTEF, PDSS1, IL31, NAT14, GCSH, PRRX2, FPR2, FTHL17, ALX3, GDF2, SACK1A, GGT5, CCDC22, DAO, SDC1, ST6GALNAC4, DDX19A, PLAGL2, TSPAN18, MYO5C, SEMA6C, CSDC2, DOT1L, COQ5,
SDHA, MYO15A, HPCAL1, TINAGL1, CHST1, CPOX, SLC16A5, LIPT2, ARID1A, GALR2, SET, DCTN1, CDHR4, FGFRL1, KSR2, ARHGEF40, LTB, HTR5A, SLX4, IKZF1, EPHB4, FDX1, CYP2C18, EXOC3L1, INHBB,
UGP2, ADAT2, RBM33, SRL, DARS2, MATCAP1, VSIG10, METTL2B, ZCCHC2, SLX9, IGSF3, COL1A1, NMNAT1, PTP4A2, SLFN5, IL40, ARMH1, SDHAF2, SHANK1, CLDN8, COMMD7, MDFI, GNB3, MRPS33, SLC6A20,
PAN2, SLC39A4, GJB1, MRPL51, AK1, ZSCAN1, TASP1, MRPS17, ZNF648, PLEK, RNASEH2C, CRB2, CNN2, PGLS, CTC1, TSKU, CCNC, CCL16, MTRF1, TRABD, NTSR1, ZNF488, CDIN1, CRACDL, BIN2,
HSPB7, PLIN4, PMM2, APOH, FIS1, HECW1, CD3E, HNRNPA3, TMEM161A, SRRD, PDE6G, COA6, PIK3R1, DLD, ACSL3, GPR152, EXOC7, FTMT, TMC3, VAV2, GRM2, C1GALT1, PHIP, TRMT61A, TMEM125,
COX14, TNF, RHPN2, DHODH, GET4, ANKRD34C, SOX4, PGM3, ZNF384, OPRD1, DPH1, ACP3, RNF186, CHST3, KCNE3, POT1, MTHFD1, ATP1B3, FNDC5, TEX44, OR2B11, PI4KB, TEKT4, BCAN, DPH2,
VANGL2, SSBP1, ATIC, ITGA7, CARS2, RNF183
